GO0045410 positive regulation of interleukin 6 biosynthetic process
Mus musculus, miEAA, miRWalk GO mature

microRNAs (5):
mmu-let-7e, mmu-let-7e-5p, mmu-miR-425-5p, mmu-miR-122-5p, mmu-miR-146a-5p
